GO term: clathrin adaptor complex
Species: Macaca mulatta
Database: Gene Ontology annotations
Description: A membrane coat adaptor complex that links clathrin to a membrane.
Identifier: GO:0030131
Parent terms: is a AP-type membrane coat adaptor complex; part of clathrin coat
Child terms with annotated genes: AP-1 adaptor complex (11); AP-2 adaptor complex (9)
Aspect: cellular component
Evidence codes: IEA electronic annotation

Genes annotated directly: part of, IEA (18):
STON2, AP1M2, AP4B1, AP2A2, AP5M1, AP3M2, SGIP1, FCHO1, FCHO2, AP2M1, ARCN1, AP1B1, AP3M1, AP4M1, GTF2A1L, AP1M1, AP2B1, AP2A1

Further genes annotated to more specific terms (11):
AFTPH, AP1G1, AP1G2, AP1S1, AP1S2, AP1S3, AP2S1, CLBA1, EPS15, SLC18A3, TBC1D5
